# syntaxin binding (GO:0019905)

Organism: Caenorhabditis elegans
Source: WormEnrichr library GO Molecular Function GeneRIF
Set type: genes linked to the term through PubMed papers that mention both

Genes (19):
unc-18, daf-19, aex-3, dat-1, unc-13, snap-1, spe-39, gar-3, unc-64, rab-3, tom-1, syx-3, ral-1, egl-30, unc-75, unc-31, cpx-1, unc-108, exc-7
